Disease: hereditary sensory and autonomic neuropathy type 1
Species: Danio rerio
Database: Alliance of Genome Resources disease annotations
Description: A hereditary sensory and autonomic neuropathy characterized by slowly progressing, prominent, predominantly distal sensory loss and autonomic disturbances with juvenile or adult onset and autosomal dominant inheritance.
Identifier: DOID:0070162
Synonyms: hereditary sensory and autonomic neuropathy type I; hereditary sensory neuropathy type 1; hereditary sensory neuropathy type I; HSAN1; HSN1
Parent terms: is a hereditary sensory and autonomic neuropathy; is a autosomal dominant disease
Child terms with annotated genes: hereditary sensory and autonomic neuropathy type 1A (1); hereditary sensory neuropathy type 1F (1); hereditary sensory neuropathy type 1D (1); hereditary sensory and autonomic neuropathy type 1C (2); hereditary sensory neuropathy type 1E (1)
Evidence codes: IEA electronic annotation

Associated genes (4):
- sptlc1 (serine palmitoyltransferase, long chain base subunit 1): implicated via orthology, IEA based on Spt-I (Dme)
- sptlc2a (serine palmitoyltransferase, long chain base subunit 2a): implicated via orthology, IEA based on lace (Dme)
- sptlc2b (serine palmitoyltransferase, long chain base subunit 2b): implicated via orthology, IEA based on lace (Dme)
- sptlc3 (serine palmitoyltransferase, long chain base subunit 3): implicated via orthology, IEA based on lace (Dme)

Further genes annotated to more specific terms (3):
atl1, atl3, dnmt1
